Organism: Homo sapiens
Source: Enrichr library Rare Diseases GeneRIF ARCHS4 Predictions
Set type: genes associated with a disease
Resource: https://www.ncbi.nlm.nih.gov/gene/about-generif

Genes (200):
F2 PVR KHNYN RUSF1 CD151 SZRD1 FLII LRP10 LAMP1 GANAB GAA CLPTM1 NFE2L1 ATXN2L CLUH PLOD1 ZC3H7B ABL1 C2 EIF3B POFUT1 NUCB1 LRRC59 ITGB5 LAMB2
AP3D1 C4A OGFR SURF4 PKM MGAT1 LRP5 ADIPOR2 ITIH3 NOMO2 SERPINF2 PCK2 ACSL4 TLN1 P4HB PCNX3 ALDH4A1 ACTN1 MLEC HDLBP SDF4 ANAPC2 TMEM63B TRIM25 TJP2
SLC38A10 FKBP10 AMBP FLNB TNFRSF10B APOH TM9SF4 MST1 GCN1 TGOLN2 ASGR2 GPR107 IL13RA1 CTNND1 C3 NIBAN2 SERPIND1 CMTR1 MYO1C CDC42EP1 U2AF2 LSS CHPF2 INTS1 ARFGAP1
ERF FAM120A SCAF1 EIF4G1 SQSTM1 TMBIM1 PROC ANO6 CERS2 AGT CDC42BPB SMG5 PLXNB2 CNOT12 RRBP1 APH1A CENPB TFE3 GBF1 SLC39A7 LAMC1 RAD23B VAV2 SEC61A1 NDST1
IGF2R APLP2 PC TF CTNNA1 LMNB2 BLTP2 SEMA4G ZDHHC5 KDM5C DAG1 NID1 KIAA2013 TRAF7 RAB5C AKT1S1 TPD52L2 TMEM214 PIEZO1 INPPL1 PTBP1 MOGS UBE2Z SLC39A14 MGAT4B
ERGIC1 PXDC1 PLCB3 TAOK2 NPLOC4 GLUD1 KHSRP DVL3 TRAM2 CAPNS1 CARM1 HDGF DNM2 SHC1 AKT1 GALNT2 ABCC1 ARHGEF11 SNX33 MYOF LRP1 PAH SUPT6H UPF1 RAB35
ANKRD52 UBR4 MAPKAPK2 SLC12A4 PDIA4 NAGLU NECTIN2 BCAR1 LMNA PHRF1 TPM4 KIF1C BAG6 PRRC2A ATRN PCYT2 NOP9 ATXN7L3 NOMO1 PACSIN2 INF2 TNS3 FLNA DLST GRINA
MINK1 ISY1-RAB43 ACTN4 SLC4A2 SEPTIN9 SEC16A HYOU1 SLC16A3 FURIN CALR ITIH2 HNRNPL H6PD HTT POR MYH9 PRKCSH HNRNPUL1 BCL9L NACC1 ACIN1 WDR1 CHPF LASP1 CHMP4B

Gene set: Hepatoblastoma
